Organism: Mus musculus
Source: Gene Ontology annotations
Aspect: molecular function
Evidence codes: IDA direct assay; IEA electronic annotation; ISO sequence orthology; ISS sequence or structural similarity; TAS traceable author statement

Genes annotated directly (8):
- Rbp1 (retinol binding protein 1, cellular): enables, TAS PMID:11022035
- Lcn5 (lipocalin 5): enables, TAS PMID:11058762
- Rbp4 (retinol binding protein 4, plasma): enables, IEA
- Ptgds (prostaglandin D2 synthase (brain)): enables, IDA PMID:17715133; ISS; ISO; IEA
- Rbp7 (retinol binding protein 7, cellular): enables, IDA PMID:11022035
- Rbp2 (retinol binding protein 2, cellular): enables, TAS PMID:11022035
- Abca4 (ATP-binding cassette, sub-family A member 4): enables, ISS
- Crabp1 (cellular retinoic acid binding protein I): enables, TAS PMID:11022035

Further genes annotated to more specific terms (31):
Adh4, Adh7, Akr1b10, Akr1b8, Aldh1a2, Crabp2, Cyp26a1, Cyp26b1, Cyp26c1, Cyp2w1, Fabp5, Igf2r, Lcn12, Lrat, Nr2f2, Opn3, Opn4, Opn5, Rara, Rbp3, Rgr, Rho, Rlbp1, Rxra, Serpina5,
Ugt1a1, Ugt1a2, Ugt1a5, Ugt1a7c, Ugt1a8, Ugt1a9

GO term: retinoid binding
Binding to a retinoid, a class of isoprenoids that contain or are derived from four prenyl groups linked head-to-tail. Retinoids include retinol and retinal and structurally similar natural derivatives or synthetic compounds, but need not have vitamin A activity.
Identifier: GO:0005501
Parent terms: is a isoprenoid binding
Child terms with annotated genes: retinoic acid binding (20); retinal binding (12); retinol binding (8)
